Organism: Homo sapiens
Source: Harmonizome dataset InterPro Predicted Protein Domain Annotations
Set type: protein domain
Association: protein-protein domain associations by sequence similarity to domain signatures
Measurement: association by computational motif search

Genes (9):
- COA7 (cytochrome c oxidase assembly factor 7)
- DELE1 (DAP3 binding cell death enhancer 1)
- IFT88 (intraflagellar transport 88)
- LOC101930123
- LRP2BP (LRP2 binding protein)
- SEL1L (SEL1L adaptor subunit of SYVN1 ubiquitin ligase)
- SEL1L2 (SEL1L2 adaptor subunit of SYVN1 ubiquitin ligase)
- SEL1L3 (SEL1L family member 3)
- SKIC3 (SKI3 subunit of superkiller complex)

Gene set: Sel1-like
Link: https://www.ebi.ac.uk/interpro/entry/IPR006597
